Organism: Xenopus laevis
Source: Gene Ontology annotations
Aspect: biological process
Evidence codes: IEA electronic annotation

Genes annotated directly: acts upstream of or within, IEA (4):
itih5.S, itih5.L, itih2.S, itih2.L

Further genes annotated to more specific terms (6):
gusb.L, gusb.S, has1.S, has2.L, has2.S, has3.S

GO term: hyaluronan metabolic process
The chemical reactions and pathways involving hyaluronan, the naturally occurring anionic form of hyaluronic acid. Hyaluronan is a type of non-sulfated glycosaminoglycan composed of the repeating disaccharide unit beta(1,4)-D-glucuronic acid-beta(1,3)-N-acetyl-D-glucosamine.
Identifier: GO:0030212
Synonyms: hyaluronan metabolism
Parent terms: is a glycosaminoglycan metabolic process
Child terms with annotated genes: hyaluronan biosynthetic process (4); hyaluronan catabolic process (2)
